Relations of Homo sapiens HLA-F in MSigDB transcription factor motif sets, through Pathway Commons

HLA-F has its expression controlled by IRF1; STAT1; STAT2.